Organism: Gallus gallus
Source: Gene Ontology annotations
Aspect: biological process
Further genes annotated only to more specific terms: 391
Evidence codes: IBA biological aspect of ancestor; IEA electronic annotation; ISS sequence or structural similarity

Genes annotated directly (5):
- HIKESHI (Hikeshi, heat shock protein nuclear import factor): involved in, ISS; IEA
- MYH9 (myosin, heavy chain 9, non-muscle): involved in, IEA; ISS PMID:1912569
- RAMP3 (receptor activity modifying protein 3): involved in, IBA; IEA
- SNX4 (sorting nexin 4): involved in, IEA; IBA
- SNX7 (sorting nexin 7): involved in, IBA; IEA

Genes annotated directly: involved in, IEA (72):
- A0A8V0Y0L8
- AP1B1 (adaptor related protein complex 1 beta 1 subunit)
- AP1S2 (adaptor related protein complex 1 sigma 2 subunit)
- AP1S3 (adaptor related protein complex 1 sigma 3 subunit)
- AP2A2 (adaptor related protein complex 2 alpha 2 subunit)
- AP2B1 (adaptor related protein complex 2 beta 1 subunit)
- AP2S1 (adaptor related protein complex 2 sigma 1 subunit)
- AP3D1 (adaptor related protein complex 3 delta 1 subunit)
- AP3S1 (adaptor related protein complex 3 sigma 1 subunit)
- AP3S2 (adaptor related protein complex 3 sigma 2 subunit)
- AP4B1 (adaptor related protein complex 4 beta 1 subunit)
- AP4E1 (adaptor related protein complex 4 epsilon 1 subunit)
- AP4S1 (adaptor related protein complex 4 sigma 1 subunit)
- ARL8A (ADP ribosylation factor like GTPase 8A)
- ARL8B (ADP ribosylation factor like GTPase 8B)
- ARL8BL (ADP-ribosylation factor-like 8B-like)
- ARRDC1 (arrestin domain containing 1)
- ARRDC4 (arrestin domain containing 4)
- ATG7 (autophagy related 7)
- CENPF (centromere protein F)
- CMTM6 (CKLF like MARVEL transmembrane domain containing 6)
- COG2 (component of oligomeric golgi complex 2)
- DUOXA1L (dual oxidase maturation factor 1-like)
- DUOXA2 (dual oxidase maturation factor 2)
- ERC1 (ELKS/RAB6-interacting/CAST family member 1)
- GCOG8 (component of oligomeric golgi complex 8)
- GDI1 (GDP dissociation inhibitor 1)
- GGA1 (golgi associated, gamma adaptin ear containing, ARF binding protein 1)
- GGA2 (golgi associated, gamma adaptin ear containing, ARF binding protein 2)
- GGA3 (golgi associated, gamma adaptin ear containing, ARF binding protein 3)
- GNPTAB (N-acetylglucosamine-1-phosphate transferase alpha and beta subunits)
- IST1 (IST1, ESCRT-III associated factor)
- KTN1 (kinectin 1)
- LIN7C (lin-7 homolog C, crumbs cell polarity complex component)
- LMAN2L (lectin, mannose binding 2 like)
- LOC107050649 (AP-1 complex subunit sigma-1A-like)
- LOC107050717 (calumenin-like)
- LOC425662 (methanethiol oxidase-like)
- LRP2 (LDL receptor related protein 2)
- PPT1 (palmitoyl-protein thioesterase 1)
- RAB11FIP1 (RAB11 family interacting protein 1)
- RAB11FIP2 (RAB11 family interacting protein 2)
- RAB11FIP3 (RAB11 family interacting protein 3)
- RAB11FIP4 (RAB11 family interacting protein 4)
- RAB11FIP5 (RAB11 family interacting protein 5)
- RRBP1 (ribosome binding protein 1)
- SCAMP1 (secretory carrier membrane protein 1)
- SCAMP2 (secretory carrier membrane protein 2)
- SCAMP3 (secretory carrier membrane protein 3)
- SCAMP4 (secretory carrier membrane protein 4)
- SCAMP5 (secretory carrier membrane protein 4)
- SEC61A1 (Sec61 translocon alpha 1 subunit)
- SEC61A2 (Sec61 translocon alpha 2 subunit)
- SEC61G (Sec61 translocon gamma subunit)
- SEC62 (SEC62 homolog, preprotein translocation factor)
- SEL1L (SEL1L ERAD E3 ligase adaptor subunit)
- SELENBP1 (selenium binding protein 1)
- SNX18 (sorting nexin 18)
- SNX20 (sorting nexin 20)
- SNX21 (sorting nexin family member 21)
- SNX33 (sorting nexin 33)
- SNX9 (sorting nexin 9)
- TOM1L1 (target of myb1 like 1 membrane trafficking protein)
- TOM1L2 (target of myb1 like 2 membrane trafficking protein)
- UEVLD (UEV and lactate/malate dehyrogenase domains)
- VPS33B (VPS33B late endosome and lysosome associated)
- VPS35 (VPS35 retromer complex component)
- VPS37A (VPS37A subunit of ESCRT-I)
- VPS37B (VPS37B subunit of ESCRT-I)
- VPS37C (VPS37C subunit of ESCRT-I)
- VPS37D (VPS37D subunit of ESCRT-I)
- VPS51 (VPS51 subunit of GARP complex)

Genes annotated directly: involved in, IBA (8):
- CHMP1B (charged multivesicular body protein 1B)
- DENND10 (DENN domain containing 10)
- CHMP3 (charged multivesicular body protein 3)
- CHMP2A (charged multivesicular body protein 2A)
- RBM44 (RNA binding motif protein 44)
- CHMP1A (charged multivesicular body protein 1A)
- CHMP2B (charged multivesicular body protein 2B)
- RUFY1 (RUN and FYVE domain containing 1)

GO term: protein transport
The directed movement of proteins into, out of or within a cell, or between cells, by means of some agent such as a transporter or pore.
Identifier: GO:0015031
Parent terms: is a transport; is a intracellular protein localization; is a establishment of protein localization
Child terms with annotated genes: intracellular protein transport (339); protein secretion (39); protein import (4); retrograde protein transport, ER to cytosol (15); transferrin transport (4); glycoprotein transport (1); lipoprotein transport (7); Golgi to plasma membrane protein transport (23); ubiquitin-dependent endocytosis (4); protein transmembrane transport (42); microtubule-based protein transport (6); neurotransmitter receptor transport (14); cytosol to ERGIC protein transport (1)
